SPATA4 (Homo sapiens): relations recorded in curated interaction databases

SPATA4 interacts with APP (BioGRID) [PMID 21244100, 21832049]; BRCA1 (BioGRID) [PMID 22990118]; FAT3 (BioGRID) [PMID 33961781]; FBXO7 (BioGRID) [PMID 27503909]; LCN1 (BioGRID) [PMID 33961781]; SIAH1 (IntAct/BioGRID) [PMID 25416956].